vascular associated smooth muscle cell differentiation
Rattus norvegicus, Gene Ontology annotations

The process in which a relatively unspecialized cell acquires specialized features of a vascular smooth muscle cell.

Identifier: GO:0035886
Synonyms: vascular smooth muscle cell differentiation; VSMC differentiation
Parent terms: is a smooth muscle cell differentiation; part of vasculature development
Child terms with annotated genes: aortic smooth muscle cell differentiation (2); cardiac vascular smooth muscle cell differentiation (9); vascular associated smooth muscle cell development (11)
Aspect: biological process
Evidence codes: IEA electronic annotation; IEP expression pattern; IMP mutant phenotype; ISO sequence orthology; ISS sequence or structural similarity

Genes annotated directly (5):
- Aplnr (apelin receptor): involved in, IEA; ISO
- Epc1 (enhancer of polycomb 1): involved in, IEP PMID:22398275
- Mir145 (microRNA 145): involved in, IMP PMID:19542014
- Myocd (myocardin): involved in, IEA; ISO
- Qki (QKI, KH domain containing RNA binding): involved in, ISS; ISO

Genes annotated directly: acts upstream of or within, ISO (4):
- Cfd (complement factor D)
- Cfh (complement factor H)
- Pitx2 (paired-like homeodomain 2)
- C3 (complement C3)

Further genes annotated to more specific terms (17):
- Adm (adrenomedullin)
- Comp (cartilage oligomeric matrix protein)
- Ednra (endothelin receptor type A)
- Efemp2 (EGF-like fibulin extracellular matrix protein 2)
- Eng (endoglin)
- Gata6 (GATA binding protein 6)
- Hes1 (hes family bHLH transcription factor 1)
- Hey2 (hes-related family bHLH transcription factor with YRPW motif 2)
- Mesp1 (mesoderm posterior bHLH transcription factor 1)
- Mir143 (microRNA 143)
- Notch1 (notch receptor 1)
- Ramp2 (receptor activity modifying protein 2)
- Sgcb (sarcoglycan, beta)
- Smarca2 (SWI/SNF related BAF chromatin remodeling complex subunit ATPase 2)
- Smarca4 (SWI/SNF related BAF chromatin remodeling complex subunit ATPase 4)
- Srf (serum response factor)
- Vegfa (vascular endothelial growth factor A)
